# Fleck corneal dystrophy

Organism: Homo sapiens
Source: Alliance of Genome Resources disease annotations
Evidence codes: IAGP association of genotype and phenotype

A stromal dystrophy that is characterized by numerous tiny, dot-like white flecks scattered in all layers of the corneal stroma and that has material basis in heterozygous mutation in the PIKFYVE gene on chromosome 2q34.

Associated genes (1):
- PIKFYVE (phosphoinositide kinase, FYVE-type zinc finger containing): implicated, IAGP

Identifier: DOID:0060448
Synonyms: CFD; FCD; Francois-Neetens corneal dystrophy, speckled or flecked; Francois-Neetens speckled corneal dystrophy; PIKFYVE-RELATED CONDITION
Parent terms: is a stromal dystrophy
